Organism: Homo sapiens
Source: HGNC gene groups

Members (3):
- CHUK (component of inhibitor of nuclear factor kappa B kinase complex)
- IKBKB (inhibitor of nuclear factor kappa B kinase subunit beta)
- IKBKG (inhibitor of nuclear factor kappa B kinase regulatory subunit gamma)

Gene group: IKK complex
The IκB kinase (IKK) is an enzyme complex that is involved in propagating the cellular response to inflammation.The IκB kinase enzyme complex is part of the upstream NF-κB signal transduction cascade. The IκBα (inhibitor of kappa B) protein inactivates the NF-κB transcription factor by masking the nuclear localization signals (NLS) of NF-κB proteins and keeping them sequestered in an inactive state in the cytoplasm. Specifically, IKK phosphorylates the inhibitory IκBα protein. This phosphorylation results in the dissociation of IκBα from NF-κB. NF-κB, which is now free, migrates into the nucleus and activates the expression of at least 150 genes; some of which are anti-apoptotic. References: PMID:24375677.
Identifier: HGNC group 1817
